# diencephalon vascular element

Organism: Mus musculus
Source: Alliance of Genome Resources curated wild-type expression
Aspect: anatomical structure

Genes expressed here (4):
- F8 (coagulation factor VIII): (TS25, immunohistochemistry) PMID:40332505; (TS22, immunohistochemistry) PMID:40332505
- Cldn5 (claudin 5): (TS25, immunohistochemistry) PMID:40332505
- Pecam1 (platelet/endothelial cell adhesion molecule 1): (TS22, immunohistochemistry) PMID:40332505; (TS25, immunohistochemistry) PMID:40332505
- Cspg4 (chondroitin sulfate proteoglycan 4): (TS25, immunohistochemistry) PMID:40332505; (TS22, immunohistochemistry) PMID:40332505

Identifier: EMAPA:38318
Parent terms: is a forebrain vascular element; part of diencephalon
Child terms with annotated genes: hypothalamus vascular element (1); thalamus vascular element (1)
